PFOCR Pathway Figure Associations 2023
Organism: Homo sapiens
Source: Harmonizome

## PMC2725709__F7
Mechanistic model of unloading-mediated muscle atrophy (Pathway Figure Optical Character Recognition, )
Genes: AKT1, IGF1, IRS1

## PMC1087229__F8
Signaling pathway of NGF-induced neurite outgrowth in PC12 cells (Pathway Figure Optical Character Recognition, )
Genes: CDC42, NGF, RAC1, SOS1, VAV2, VAV3

## PMC2782081__F1
An overview of miRNA biogenesis (Pathway Figure Optical Character Recognition, )
Genes: DGCR8, DICER1, DROSHA, RAN

## PMC2820234__F3
Suggested signaling of the early stages of 1,25D-induced monocytic differentiation (Pathway Figure Optical Character Recognition, )
Genes: CD14, CDK5, EBP, EGR1, KSR1, VDR

## PMC2834246__F2
Regulation of chromatin structure by drugs of abuse (Pathway Figure Optical Character Recognition, )
Genes: BDNF, CDK5, FOSB, HDAC1, HDAC5, NPY

## PMC1526619__F2
The canonical transforming growth factor (TGF)B/Smad signaling pathway (Pathway Figure Optical Character Recognition, )
Genes: SMAD2, SMAD3, SMAD4

## PMC3234798__F9
miR-26a pathway in the initiation of ASMC hypertrophy (Pathway Figure Optical Character Recognition, )
Genes: CTDSP2, EGR1, GSK3B, TH

## PMC3167192__F1
Molecular basics of tumor angiogenesis (Pathway Figure Optical Character Recognition, )
Genes: EPHB4, EPO, NOS2, PDGFB

## PMC2706143__F2
The Endoplasmic Reticulum and the Unfolded Protein Response (Pathway Figure Optical Character Recognition, )
Genes: ATF4, ATF6, XBP1

## PMC3225503__F6
Pathway model based on vision related TMT-associated gene expression changes indicating a possible mechanism for TMT elicited neurobehavioral changes (Pathway Figure Optical Character Recognition, )
Genes: ARR3, CRX, RHO

## PMC3079059__F1
Control of intracellular heme levels: Heme transporters and Heme oxygenases (Pathway Figure Optical Character Recognition, )
Genes: ABCB10, ABCB6, ABCB7, CPO, FECH, UROD

## PMC3207123__F1
A view of CD133 expression as it relates to variety of normal tissue and cancer stem cells (Pathway Figure Optical Character Recognition, )
Genes: CXCR4, HIF1A, MTOR, PROM1

## PMC2996105__F7
Interaction of p75NTR and TrkB signaling (Pathway Figure Optical Character Recognition, )
Genes: BAD, BAX, GAB1, GRB2, PDK1, PTEN

## PMC2661962__F1
Where Do MAIT Cells Fit in the Family of Unconventional T Cells? (Pathway Figure Optical Character Recognition, )
Genes: CD1D, CD27, CD4, MR1, ZBTB16

## PMC3061395__F10
The bifurcating parallel signal transduction pathways downstream of the IL-13R that regulate 15-LO gene expression in primary human monocytes (Pathway Figure Optical Character Recognition, )
Genes: EGR1, IL13RA1, JAK2, STAT3, TYK2, TYR

## PMC3227936__F1
EGFR signaling pathway (Pathway Figure Optical Character Recognition, )
Genes: EGF, GRB2, HBEGF, TGFA

## PMC2268064__F2
Signalling pathways leading to the phosphorylation and inhibition of glycogen synthase kinase 3 (GSK3) (Pathway Figure Optical Character Recognition, )
Genes: EGF, GRB2, MTOR, PDK1

## PMC3051261__F11
Schematic Models of Tap46/Tap42/A4 Functions in TOR Signaling Pathways in Eukaryotes.(A) TOR signaling in yeast (Pathway Figure Optical Character Recognition, )
Genes: EIF4E, MLST8, MTOR, NPR1, RICTOR, RPS6

## PMC2696130__F3
Liquid Movement Across the Surface Epithelium of Large Airways (Pathway Figure Optical Character Recognition, )
Genes: ADO, ASL, CFTR

## PMC3234330__F1
TGFB signaling pathway (Pathway Figure Optical Character Recognition, )
Genes: CDC42, RHOA, SMAD2, SMAD3, SMAD4

## PMC3170128__F5
Innate and adaptive immune responses to cell death (Pathway Figure Optical Character Recognition, )
Genes: CAT, HMGB1, NLRP3, TXNIP

## PMC2582888__F8
Two parallel pathways are required for Abl-dependent cell detachment (Pathway Figure Optical Character Recognition, )
Genes: CRKL, EPHA2, LPA, ROCK1

## PMC2661888__F3
Hypergraph representation of the Boolean model for yeast glucose repression (Pathway Figure Optical Character Recognition, )
Genes: CATIP, GAL, GALT, PCK1

## PMC3157425__F4
Apoptosis Induced by Piroxicam plus Cisplatin Combined Treatment Is Triggered by p21 in Mesothelioma (Pathway Figure Optical Character Recognition, )
Genes: BUB1, CDKN3, FOXM1, LGALS3BP, RACGAP1

## PMC2947191__F1
Transforming growth factor beta (TGFB) family cell signaling pathway (Pathway Figure Optical Character Recognition, )
Genes: AMH, AMHR2, BMPR2

## PMC2562925__F8
Schematic depicting the roles of p53 and wnt7b in proposed pathway for NGF-mediated neurite outgrowth in PC12 differentiation (Pathway Figure Optical Character Recognition, )
Genes: FZD7, FZD9, NGF, WNT7B

## PMC3006043__F3
Colorectal Cancer Molecular Biology Moves Into Clinical Practice (Pathway Figure Optical Character Recognition, )
Genes: BRAF, EGFR, GRB2, KRAS, PIK3CA, PTEN

## PMC15871__F3
PI3'K signaling modules in mammals and nematodes have implications for cancer (Pathway Figure Optical Character Recognition, )
Genes: AKT1, AKT2, PTEN

## PMC1794588__F3
Small subnetwork identified for the shift from glucose to ethanol as carbon source (Pathway Figure Optical Character Recognition, )
Genes: ACE, MAL, PKIA

## PMC2578840__F8
Proposed signaling pathway (Pathway Figure Optical Character Recognition, )
Genes: SMAD2, SMAD3, SMAD4

